regulation of protein localization (GO:0032880)
Drosophila melanogaster, FlyEnrichr library GO Biological Process 2018

Set type: genes annotated to a Gene Ontology biological process

Genes (21):
- Abl (Abl tyrosine kinase)
- ATP8B (ATPase 8B)
- aurA (aurora A)
- bic (bicaudal)
- Cdk1 (Cyclin-dependent kinase 1)
- CG14020 (uncharacterized protein)
- cno (canoe)
- crb (crumbs)
- dgrn (degringolade)
- Evi5 (Ecotropic viral integration site 5)
- Fbxl7 (F-box and leucine-rich repeat protein 7)
- ft (fat)
- Galphai (G protein alpha subunit i)
- gw (gawky)
- jar (jaguar)
- Nup358 (Nucleoporin 358kD)
- Orco (Odorant receptor co-receptor)
- Ptp61F (Protein tyrosine phosphatase 61F)
- Ptpa (Phosphotyrosyl phosphatase activator)
- Ran (Ran)
- Su(dx) (Suppressor of deltex)
